Phenotype: normal growth on econazole
Species: Schizosaccharomyces pombe
Database: PomBase single-locus phenotype annotations
Description: A phenotype in which vegetative cell population growth is normal (i.e. indistinguishable from wild type) in a medium containing econazole.
Identifier: FYPO:0007558
Synonyms: normal cell population growth in presence of econazole; normal cell population growth on econazole; normal cell population growth on ECZ; normal vegetative cell population growth on econazole
Parent terms: is a normal vegetative cell population growth

Genes whose perturbation gives this phenotype (12):
- gaf1 (DNA-binding transcription factor, nutrient sensing, zf-GATA-type Gaf1): gaf1delta (deletion, cell growth assay) PMID:33223513
- rpl1202 (60S ribosomal protein uL11): rpl1202delta (deletion, cell growth assay) PMID:33223513
- rps1002 (40S ribosomal protein eS10): rps1002delta (deletion, cell growth assay) PMID:33223513
- hri1 (eIF2 alpha kinase Hri1): hri1delta (deletion, cell growth assay) PMID:33223513
- rps2801 (40S ribosomal protein eS28): rps2801delta (deletion, cell growth assay) PMID:33223513
- rps2402 (40S ribosomal protein eS24): rps2402delta (deletion, cell growth assay) PMID:33223513
- rps1802 (40S ribosomal protein uS13): rps1802delta (deletion, cell growth assay) PMID:33223513
- rps1901 (40S ribosomal protein eS19): rps1901delta (deletion, cell growth assay) PMID:33223513
- mfs1 (MFS family transmembrane transporter Mfs1): mfs1delta (deletion, cell growth assay) PMID:33223513
- rpl1602 (60S ribosomal protein uL13): rpl1602delta (deletion, cell growth assay) PMID:33223513
- rps1601 (40S ribosomal protein uS9): rps1601delta (deletion, cell growth assay) PMID:33223513
- tif452 (translation initiation factor eIF4E, 4F complex E subunit): tif452delta (deletion, cell growth assay) PMID:33223513
